Factor: FUS (FUS DNA/RNA binding protein) (part 1 of 4)
Species: Homo sapiens
Database: GTRD 20.06
Method: at least one ChIP-seq meta-cluster of the factor in the promoter, -1000 to +100 bp from the transcription start site

Bound genes (9566):
A1BG, A1BG-AS1, A2M, AAAS, AADACP1, AADAT, AAGAB, AAK1, AAMDC, AANAT, AAR2, AARS2, AATF, ABAT, ABCA17P, ABCA3, ABCA5, ABCA7, ABCB10, ABCB4, ABCB6, ABCB9, ABCC11, ABCC3, ABCC4,
ABCC5, ABCD1, ABCD3, ABCF1, ABCG2, ABCG4, ABHD1, ABHD11, ABHD12, ABHD13, ABHD14A, ABHD14A-ACY1, ABHD14B, ABHD15, ABHD17B, ABHD3, ABHD5, ABHD6, ABHD8, ABI2, ABL1, ABL2, ABLIM3, ABO, ABR,
ABRACL, ABRAXAS1, ABT1, ABTB1, ABTB2, ABTB3, AC001226.1, AC002310.2, AC002456.1, AC002470.1, AC003102.1, AC004156.1, AC004477.2, AC004771.3, AC004803.1, AC004825.2, AC004839.2, AC004854.2, AC004895.1, AC005224.1, AC005229.4, AC005288.1, AC005332.1, AC005332.4, AC005523.1,
AC005606.2, AC005696.1, AC005746.2, AC005779.2, AC005785.1, AC005786.2, AC005920.1, AC006076.1, AC006157.1, AC006449.6, AC006483.2, AC007014.2, AC007029.1, AC007493.2, AC007563.2, AC007663.3, AC007686.3, AC007834.1, AC007881.3, AC008115.1, AC008406.3, AC008543.5, AC008622.2, AC008734.2, AC008735.2,
AC008738.1, AC008763.1, AC008764.6, AC009061.1, AC009065.1, AC009097.4, AC009118.2, AC009126.1, AC009133.4, AC009163.7, AC009309.1, AC009403.2, AC009560.1, AC009570.1, AC009812.1, AC009961.1, AC010198.1, AC010271.2, AC010319.3, AC010336.1, AC010336.3, AC010504.1, AC010654.1, AC010735.2, AC010761.2,
AC010761.6, AC010913.1, AC010997.3, AC011445.2, AC011498.2, AC012150.1, AC012306.2, AC012313.7, AC012358.3, AC012485.1, AC012615.1, AC012676.3, AC013731.1, AC015795.1, AC015802.4, AC015813.1, AC015813.4, AC015849.2, AC015912.3, AC016027.1, AC016257.1, AC016405.2, AC016773.1, AC017083.1, AC017100.1,
AC017104.1, AC018553.2, AC018653.1, AC018926.2, AC020558.1, AC020659.2, AC020765.2, AC020910.5, AC020922.4, AC020978.4, AC021016.3, AC021188.1, AC021549.1, AC022007.1, AC022098.2, AC022098.4, AC022364.1, AC022613.2, AC023509.3, AC023790.2, AC024267.6, AC025287.2, AC026191.1, AC026202.2, AC026471.1,
AC026471.3, AC026691.1, AC026770.1, AC027031.2, AC027644.3, AC027682.6, AC034102.6, AC048341.2, AC064801.1, AC064836.3, AC067750.1, AC067930.1, AC068196.1, AC068473.5, AC068580.1, AC068724.1, AC068987.2, AC069148.1, AC069185.1, AC069213.1, AC073046.1, AC073050.1, AC073263.2, AC073314.1, AC073508.3,
AC073842.2, AC073957.1, AC074050.2, AC074050.3, AC074212.1, AC078778.1, AC078846.1, AC079305.1, AC079305.3, AC079447.1, AC079610.1, AC079896.1, AC083843.2, AC083880.1, AC084018.1, AC084018.2, AC084125.1, AC084809.1, AC087239.1, AC087289.2, AC087623.2, AC087752.3, AC090360.1, AC090607.5, AC090844.2,
AC090912.1, AC091133.3, AC091173.1, AC091212.1, AC091271.1, AC091588.1, AC092117.1, AC092119.3, AC092143.2, AC092468.1, AC092720.1, AC092807.3, AC093152.1, AC093249.2, AC093503.1, AC093512.1, AC097639.1, AC098850.2, AC098934.4, AC099343.2, AC099684.3, AC099811.5, AC100778.2, AC100778.3, AC100793.2,
AC100835.1, AC103591.3, AC103724.3, AC104123.1, AC104187.1, AC104564.2, AC104662.2, AC105020.6, AC105137.2, AC105935.1, AC106028.2, AC106739.1, AC108002.1, AC108751.4, AC110285.5, AC110285.6, AC110769.1, AC110769.2, AC112907.3, AC114271.1, AC114730.1, AC116021.1, AC116036.2, AC116351.2, AC117394.2,
AC118553.1, AC119427.1, AC120024.1, AC120498.9, AC125611.3, AC126763.1, AC130343.2, AC132872.1, AC133550.3, AC133552.5, AC134043.2, AC134349.1, AC134682.1, AC134772.1, AC135048.3, AC135050.5, AC135178.4, AC137590.2, AC137630.3, AC138466.1, AC139149.1, AC139530.1, AC145207.2, AC145207.7, AC145285.3,
AC147067.1, AC211476.2, AC233992.3, AC242426.2, AC242426.3, AC243585.2, AC243829.1, AC245014.3, AC254629.1, ACAA1, ACAA2, ACACA, ACACB, ACAD10, ACAD11, ACAD8, ACAD9, ACADM, ACADS, ACADSB, ACADVL, ACAP2, ACAP3, ACAT1, ACAT2,
ACBD4, ACBD5, ACBD7, ACCS, ACD, ACE, ACER2, ACER3, ACHE, ACIN1, ACKR2, ACLY, ACO1, ACOT13, ACOT7, ACOX1, ACOX3, ACP1, ACP2, ACSF2, ACSF3, ACSL1, ACSL3, ACSL4, ACSS2,
ACSS3, ACTB, ACTG1, ACTL6B, ACTN1, ACTN1-DT, ACTN3, ACTN4, ACTR10, ACTR1B, ACTR2, ACTR3, ACTR3B, ACTR3C, ACTR5, ACTR6, ACTR8, ACVR1, ACVR1C, ACVR2A, ACVR2B, ACY1, ACYP1, ACYP2, ADA,
ADAD1, ADAM10, ADAM15, ADAM17, ADAM19, ADAM22, ADAM32, ADAM9, ADAMTS1, ADAMTS14, ADAMTSL2, ADAMTSL4, ADAMTSL5, ADAP2, ADARB1, ADAT2, ADAT3, ADCK1, ADCK2, ADCK5, ADCY1, ADCY3, ADCY4, ADCY9, ADD3,
ADD3-AS1, ADGRA3, ADGRE3, ADGRF3, ADGRG3, ADGRG6, ADGRL1-AS1, ADHFE1, ADIPOR1, ADIPOR2, ADISSP, ADK, ADM, ADM2, ADNP, ADNP-AS1, ADO, ADORA2A, ADPGK, ADPRH, ADPRM, ADPRS, ADRA1D, ADRA2B, ADRA2C,
ADRM1, ADSS1, ADSS2, AEBP2, AEN, AF213884.3, AFDN, AFF1, AFF4, AFF4-DT, AFG2A, AFG3L1P, AFG3L2, AFMID, AFTPH, AGAP1, AGAP3, AGBL2, AGBL5, AGFG1, AGK, AGK-DT, AGL, AGMAT, AGO1,
AGO2, AGO3, AGPAT3, AGPS, AGPS-DT, AGRN, AGTPBP1, AHCTF1, AHCY, AHCYL1, AHCYL2, AHDC1, AHI1, AHI1-DT, AHNAK, AHRR, AHSA2P, AIF1L, AJM1, AJUBA, AK1, AK3, AK4, AK5, AK6,
AK7, AKAP1, AKAP1-DT, AKAP10, AKAP13, AKAP17A, AKAP19, AKAP5, AKAP7, AKAP8, AKAP9, AKIP1, AKIRIN1, AKIRIN2, AKR1A1, AKR1D1, AKR7A2, AKT1S1, AKT2, AKT3, AKTIP, AL008635.1, AL020996.1, AL021878.2, AL023803.3,
AL023806.1, AL023881.1, AL031432.3, AL031665.2, AL031848.1, AL031848.2, AL033528.2, AL034548.1, AL035420.3, AL049597.2, AL049780.2, AL049796.1, AL049874.3, AL050320.1, AL080276.2, AL109614.1, AL109945.1, AL109976.1, AL117335.1, AL117379.1, AL118522.1, AL121583.1, AL121761.1, AL121906.1, AL132857.1,
AL133346.1, AL133396.2, AL135905.1, AL136131.3, AL136301.1, AL137009.1, AL137060.3, AL137802.2, AL137856.1, AL138762.1, AL138831.1, AL138885.2, AL138966.2, AL138995.1, AL139246.5, AL139286.2, AL139288.1, AL139384.2, AL139412.1, AL139424.1, AL157400.5, AL157813.1, AL157904.1, AL157938.2, AL158151.3,
AL158152.2, AL158211.3, AL158835.2, AL160291.1, AL160313.1, AL161729.1, AL161772.1, AL161785.3, AL162258.2, AL162311.3, AL162412.1, AL162464.1, AL353708.1, AL353771.1, AL353801.3, AL354811.1, AL354892.1, AL355001.2, AL356652.1, AL356859.1, AL357314.1, AL358473.1, AL359182.1, AL359258.2, AL359397.1,
AL359710.1, AL359764.1, AL365295.1, AL365436.2, AL390294.1, AL391069.3, AL391262.1, AL392046.1, AL392172.1, AL442128.2, AL445685.1, AL450344.3, AL450992.1, AL451007.2, AL512288.1, AL512598.1, AL513211.1, AL513320.1, AL583722.2, AL590714.1, AL590787.1, AL591845.1, AL592166.1, AL592494.2, AL596094.1,
AL645608.8, AL645924.1, AL663074.1, AL691403.2, AL691432.2, AL731577.2, AL732314.6, ALAD, ALAS1, ALDH16A1, ALDH18A1, ALDH1A2, ALDH1B1, ALDH1L2, ALDH2, ALDH3A2, ALDH4A1, ALDH5A1, ALDH9A1, ALDOA, ALDOC, ALG1, ALG11, ALG12, ALG13,
ALG2, ALG3, ALG5, ALG6, ALG9, ALKAL2, ALKBH2, ALKBH4, ALKBH5, ALKBH7, ALMS1, ALOX12B, ALPL, ALS2, ALYREF, AMACR, AMD1, AMDHD1, AMDHD2, AMFR, AMIGO1, AMMECR1L, AMN, AMN1, AMN1-AS1,
AMOTL2, AMPD3, AMZ2, AMZ2P1, ANAPC11, ANAPC13, ANAPC16, ANAPC2, ANAPC4, ANGEL1, ANGPTL4, ANGPTL6, ANK1, ANK3, ANKAR, ANKEF1, ANKFY1, ANKHD1, ANKHD1-DT, ANKIB1, ANKLE1, ANKLE2, ANKMY1, ANKMY2, ANKRD10,
ANKRD11, ANKRD12, ANKRD13A, ANKRD13B, ANKRD13D, ANKRD16, ANKRD17, ANKRD17-DT, ANKRD18B, ANKRD19P, ANKRD20A5P, ANKRD23, ANKRD24, ANKRD28, ANKRD31, ANKRD36, ANKRD36B, ANKRD37, ANKRD39, ANKRD40, ANKRD44, ANKRD46, ANKRD50, ANKRD52, ANKRD54,
ANKRD9, ANKS1A, ANKS3, ANKS6, ANKZF1, ANLN, ANO10, ANO6, ANO7, ANO8, ANP32A, ANP32B, ANP32E, ANPEP, ANTKMT, ANTXR1, ANTXR2, ANXA11, ANXA2R-AS1, ANXA4, ANXA6, ANXA7, AOPEP, AP000347.2, AP000547.3,
AP000640.1, AP000692.2, AP000769.2, AP000781.1, AP000936.1, AP001062.1, AP001062.2, AP001062.3, AP001160.2, AP001160.3, AP001178.1, AP001267.1, AP001269.4, AP001412.1, AP001432.1, AP001437.1, AP001453.1, AP002433.1, AP002478.2, AP002770.1, AP003068.1, AP003119.3, AP003680.1, AP004609.3, AP005329.3,
AP006287.2, AP006621.1, AP1AR, AP1B1, AP1G1, AP1M1, AP1S1, AP1S2, AP1S3, AP2A2, AP2M1, AP3B2, AP3D1, AP3M2, AP3S1, AP4B1, AP4E1, AP4M1, AP4S1, AP5B1, AP5M1, AP5S1, AP5Z1, APAF1, APBA3,
APBB1, APBB2, APBB3, APC2, APCDD1, APEH, APEX1, APH1B, API5, APLF, APLP2, APMAP, APOB, APOLD1, APOO, APP, APP-DT, APPL1, APPL2, APRT, APTX, AQP11, ARAP1, ARAP2, ARB2A,
ARC, AREG, ARF1, ARF3, ARF4, ARF6, ARFGAP1, ARFGAP2, ARFGAP3, ARFGEF1-DT, ARFGEF2, ARFRP1, ARGLU1, ARHGAP12, ARHGAP17, ARHGAP21, ARHGAP22, ARHGAP26, ARHGAP28, ARHGAP31-AS1, ARHGAP4, ARHGAP40, ARHGAP42, ARHGAP44, ARHGAP45,
ARHGAP5, ARHGDIA, ARHGEF1, ARHGEF10, ARHGEF10L, ARHGEF11, ARHGEF12, ARHGEF16, ARHGEF18, ARHGEF19, ARHGEF25, ARHGEF28, ARHGEF3, ARHGEF33, ARHGEF37, ARHGEF39, ARHGEF40, ARHGEF7, ARID1A, ARID1B, ARID2, ARID3A, ARID3B, ARID5A, ARIH1,
ARIH2OS, ARK2N, ARL1, ARL10, ARL16, ARL2, ARL2-SNX15, ARL2BP, ARL4A, ARL4C, ARL4D, ARL5A, ARL6IP1, ARL6IP4, ARL6IP6, ARL8A, ARL8B, ARMC10, ARMC2, ARMC5, ARMC6, ARMC7, ARMC8, ARMC9, ARMH4,
ARNT, ARPC1A, ARPC1B, ARPC2, ARPC3, ARPC4, ARPC4-TTLL3, ARPC5, ARPC5L, ARPIN, ARPIN-AP3S2, ARRB1, ARRB2, ARRDC1, ARRDC2, ARRDC3, ARRDC3-AS1, ARRDC4, ARSA, ARSD, ARSG, ART5, ARV1, ARVCF, ASAH1,
ASAP1, ASAP2, ASAP3, ASB1, ASB13, ASB6, ASCC1, ASCC2, ASCC3, ASF1B, ASH1L, ASIC3, ASL, ASNS, ASPH, ASPHD1, ASPSCR1, ASS1, ASTN2, ASXL1, ASXL2, ATAD2, ATAD2B, ATAD3A, ATAD3B,
ATAT1, ATE1, ATF1, ATF3, ATF4, ATF5, ATF7IP2, ATG10, ATG12, ATG13, ATG16L1, ATG16L2, ATG2A, ATG4B, ATG4D, ATG5, ATG7, ATG9A, ATG9B, ATIC, ATL1, ATL2, ATL3, ATMIN, ATN1,
ATOSA, ATOSB, ATOX1, ATP11A, ATP13A1, ATP13A2, ATP13A3, ATP13A4, ATP1A1, ATP1A1-AS1, ATP1B3, ATP23, ATP2A2, ATP2B1, ATP2C1, ATP5F1A, ATP5F1D, ATP5F1E, ATP5MC3, ATP5ME, ATP5MG, ATP5MJ, ATP5PD, ATP5PF, ATP6V0A1,
ATP6V0A2, ATP6V0B, ATP6V0C, ATP6V0CP3, ATP6V0D1, ATP6V0D1-DT, ATP6V0E1, ATP6V0E2, ATP6V0E2-AS1, ATP6V1A, ATP6V1B2, ATP6V1E2, ATP6V1G2, ATP7B, ATP8A1, ATP8B1, ATP8B1-AS1, ATP8B3, ATP9A, ATP9B, ATPAF1, ATPAF2, ATR, ATRAID, ATRN,
ATXN1, ATXN1L, ATXN2, ATXN2L, ATXN3, ATXN7, ATXN7L2, ATXN7L3, AUH, AUNIP, AUP1, AURKAIP1, AURKB, AUTS2, AVL9, AVPI1, AVPR1B, AVPR1B-DT, AXIN1, AXIN2, AXL, AZI2, AZIN1, B3GALNT2, B3GALT1-AS1,
B3GALT6, B3GALT9, B3GAT3, B3GLCT, B3GNT2, B4GALNT1, B4GALNT4, B4GALT1, B4GALT1-AS1, B4GALT4, B4GALT6, B4GALT7, B4GAT1, B4GAT1-DT, BABAM2, BACC1, BACE1, BAD, BAG1, BAG3, BAG5, BAHCC1, BAHD1, BAIAP2, BAIAP2-DT,
BAIAP2L1, BAMBI, BAP1, BARD1, BARHL1, BATF3, BAX, BAZ1A, BAZ1A-AS1, BAZ1B, BAZ2A, BBIP1, BBLN, BBOF1, BBS2, BBX, BCAM, BCAN, BCAP29, BCAP31, BCAR1, BCAR3, BCAS3, BCAS4, BCAT1,
BCCIP, BCKDK, BCL10, BCL2, BCL2L1, BCL2L11, BCL2L12, BCL6, BCL6B, BCL7A, BCL7B, BCL7C, BCLAF1, BCOR, BCR, BCRP8, BCS1L, BECN1, BEND3, BEND6, BET1L, BEX1, BEX3, BFSP1, BHLHE40,
BHMT2, BICD1, BICD2, BICDL1, BICRA, BICRA-AS2, BID, BIN3, BIRC2, BIRC5, BIRC6, BIVM, BLCAP, BLMH, BLOC1S2, BLOC1S3, BLOC1S4, BLOC1S5, BLOC1S5-TXNDC5, BLOC1S6, BLTP2, BLTP3A, BLTP3B, BLTP3B-DT, BLVRA,
BMAL2, BMI1, BMP1, BMP2K, BMP2K-DT, BMP4, BMP8A, BMP8B, BMPR1A, BMPR2, BNIP2, BNIP3, BNIP3L, BNIP3P1, BOD1L1, BOK, BOLA1, BOLA3, BOLA3-DT, BOP1, BORA, BORCS5, BORCS8, BPHL, BPTF,
BRAF, BRAP, BRCA2, BRCC3, BRD10, BRD2, BRD3, BRD3OS, BRD7, BRD9, BRF1, BRI3, BRIX1, BRME1, BRMS1L, BRPF1, BRPF3, BRSK2, BRWD1, BSCL2, BSG, BSN, BSN-DT, BTBD1, BTBD3,
BTBD7, BTBD9, BTD, BTG1, BTG3, BTNL12P, BTNL9, BTRC, BUD13, BUD13-DT, BUD31, BX255925.1, BX284668.6, BX323046.1, BZW1, BZW1-AS1, BZW2, C10orf143, C10orf88B, C10orf95-AS1, C11orf24, C11orf68, C11orf91, C11orf98, C12orf57,
C14orf119, C14orf93, C15orf61, C16orf46, C16orf86, C16orf95, C16orf95-DT, C17orf107, C17orf113, C17orf114, C17orf67, C18orf32, C18orf54, C19orf12, C19orf25, C19orf47, C19orf67, C19orf73, C1GALT1C1L, C1orf122, C1orf159, C1orf167, C1orf174, C1orf198, C1orf216,
C1orf220, C1orf35, C1orf50, C1orf52, C1orf53, C1orf56, C1QBP, C1QL1, C1QL4, C1QTNF6, C2, C21orf58, C21orf91, C22orf39, C2CD2, C2CD2L, C2CD5, C2orf15, C2orf68, C2orf92, C3orf38, C3orf52, C3orf70, C3orf80, C4orf36,
C4orf46, C5orf24, C5orf63, C6orf120, C6orf132, C6orf47, C6orf62, C7orf25, C7orf57, C8G, C8orf33, C8orf58, C8orf76, C8orf82, C8orf88, C9orf163, C9orf43, C9orf78, C9orf85, CA7, CA8, CAAP1, CAB39, CABIN1, CABLES2,
CACFD1, CACNA1D, CACNA1G, CACNA1H, CACNA2D4, CACNB1, CACNB3, CACTIN, CACTIN-AS1, CACUL1, CACYBP, CAD, CADM1, CADM4, CADPS2, CALB2, CALHM6, CALM1, CALM2, CALM3, CALR, CALU, CAMK1, CAMK2D, CAMK2G,
CAMK2N1, CAMK4, CAMKK1, CAMKK2, CAMKMT, CAMKV, CAMLG, CAMSAP1, CAMSAP2, CAMTA1, CAMTA2, CAND1, CAND2, CANT1, CANX, CAP1, CAPG, CAPN1, CAPN1-AS1, CAPN10, CAPN10-DT, CAPN12, CAPN14, CAPN15, CAPN2,
CAPN5, CAPN7, CAPNS1, CAPRIN1, CAPRIN2, CAPZA1, CAPZA2, CAPZB, CARD19, CARHSP1, CARHSP1-DT, CARM1, CARMIL1, CARMIL2, CARMIL3, CARNMT1, CARS1, CARS2, CASC2, CASC3, CASK, CASKIN2, CASP2, CASP3, CASP6,
CAST, CASTOR1, CASTOR3P, CASZ1, CATIP-AS1, CATSPER2P1, CATSPERD, CATSPERZ, CAV1, CBFA2T2, CBFA2T3, CBFB, CBL, CBLN1, CBLN2, CBLN3, CBR1, CBR3-AS1, CBX1, CBX2, CBX3, CBX3P2, CBX4, CBX6, CBX8,
CC2D1A, CC2D1B, CC2D2B, CCAR2, CCBE1, CCDC102B, CCDC106, CCDC107, CCDC110, CCDC112, CCDC117, CCDC12, CCDC122, CCDC124, CCDC125, CCDC126, CCDC134, CCDC136, CCDC137, CCDC138, CCDC142, CCDC146, CCDC148, CCDC157, CCDC170,
CCDC171, CCDC18, CCDC183, CCDC24, CCDC3, CCDC34, CCDC38, CCDC42, CCDC43, CCDC47, CCDC51, CCDC57, CCDC59, CCDC6, CCDC62, CCDC68, CCDC69, CCDC7, CCDC71L, CCDC78, CCDC82, CCDC83, CCDC85C, CCDC87, CCDC88A,
CCDC88B, CCDC88C, CCDC88C-DT, CCDC9, CCDC91, CCDC92B, CCDC93, CCDC97, CCM2, CCM2L, CCN1, CCN2, CCNB1IP1, CCND1, CCND3, CCNDBP1, CCNE1, CCNE2, CCNF, CCNG2, CCNI, CCNJ, CCNK, CCNL1, CCNL2,
CCNO, CCNO-DT, CCNY, CCNYL1, CCPG1, CCR10, CCS, CCSAP, CCSER2, CCT4, CCT5, CCT6A, CCT6B, CCT6P1, CCT6P3, CCT7, CCT8, CCZ1P1, CD101-AS1, CD109-AS1, CD274, CD276, CD2AP, CD320, CD37,
CD46, CD55, CD58, CD63, CD63-AS1, CD72, CD81-AS1, CD99, CD99L2, CD99P1, CDAN1, CDC14A, CDC14B, CDC16, CDC25A, CDC25B, CDC25C, CDC34, CDC37, CDC37L1, CDC37L1-DT, CDC40, CDC42, CDC42BPA, CDC42BPB,
CDC42BPG, CDC42EP1, CDC42EP4, CDC42SE1, CDC42SE2, CDC45, CDC50A, CDC73, CDCA3, CDCA4, CDCA5, CDCA7, CDCA8, CDH13-AS2, CDH15, CDH2, CDH24, CDHR2, CDIP1, CDIPT, CDIPTOSP, CDK10, CDK11A, CDK11B, CDK13,
CDK14, CDK17, CDK19, CDK2AP2, CDK4, CDK5R1, CDK5RAP1, CDK5RAP3, CDK6, CDK8, CDK9, CDKL1, CDKL3, CDKN1A, CDKN1B, CDKN1C, CDKN2A, CDKN2AIP, CDKN2B, CDKN2B-AS1, CDKN2C, CDKN2D, CDKN3, CDNF, CDON,
CDPF1, CDR2, CDR2-DT, CDR2L, CDRT15P3, CDS1, CDS2, CDT1, CDV3, CDYL, CDYL-AS1, CEBPA, CEBPA-DT, CEBPB, CEBPB-AS1, CEBPG, CELF1, CELF4, CELF5, CELF6, CELSR2, CELSR3, CEMIP, CEMIP2, CEMP1,
CENATAC, CENPA, CENPB, CENPBD1P, CENPE, CENPN, CENPP, CENPS, CENPS-CORT, CENPT, CENPU, CENPV, CENPX, CEP104, CEP112, CEP126, CEP131, CEP135, CEP170, CEP170B, CEP19, CEP192, CEP20, CEP250, CEP350,
CEP43, CEP55, CEP57, CEP57L1, CEP63, CEP68, CEP70, CEP76, CEP78, CEP83, CEP83-DT, CEPT1, CERCAM, CEROX1, CERS2, CERS4, CERS5, CERS6, CES2, CFAP119, CFAP184, CFAP206, CFAP210, CFAP221, CFAP263,
CFAP298, CFAP298-TCP10L, CFAP410, CFAP43, CFAP46, CFAP53, CFAP61, CFAP65-AS1, CFAP73, CFAP74, CFAP77, CFAP90, CFAP96, CFAP97, CFAP99, CFL1, CFL2, CFLAR, CGB7, CGGBP1, CGNL1, CGREF1, CGRRF1, CHAC1, CHADL,
CHAF1A, CHAF1B, CHAMP1, CHCHD1, CHCHD10, CHCHD2, CHCHD3, CHCHD4, CHCHD6, CHCT1, CHD1, CHD1L, CHD2, CHD4, CHD9, CHDH, CHEK1, CHERP, CHFR, CHGB, CHIC2, CHID1, CHKA, CHKB, CHKB-CPT1B,
CHKB-DT, CHLSN, CHML, CHMP1A, CHMP2A, CHMP4B, CHMP4C, CHMP5, CHMP6, CHMP7, CHN1, CHN2, CHP1, CHPF, CHPF2, CHPT1, CHRAC1, CHRNB1, CHST10, CHST13, CHST3, CHST6, CHSY1, CHSY3, CHTF18,
CHTF8, CHUK, CIAO1, CIAO2B, CIAO3, CIAPIN1, CIB1, CIB2, CIBAR1, CIBAR1-DT, CIC, CILK1, CIMAP1B, CIMIP2C, CINP, CIPC, CIRBP, CIRSR, CISD2, CISD3, CISH, CITED2, CIZ1, CKAP5, CKB,
CKLF, CKLF-CMTM1, CKS2, CLASP1, CLASP2, CLASRP, CLBA1, CLCN2, CLCN5, CLCN6, CLCN7, CLDN1, CLDN11, CLDN16, CLDN23, CLDN3, CLDN6, CLDN7, CLDND1, CLDND2, CLEC16A, CLEC4OP, CLGN, CLIC1, CLIC4,
CLINT1, CLIP2, CLK1, CLK2, CLK3, CLK4, CLN5, CLN6, CLN8, CLN8-AS1, CLOCK, CLPB, CLPP, CLPSL2, CLPTM1L, CLPX, CLTA, CLTB, CLTC, CLTCL1, CLUH, CMBL, CMC1, CMC2, CMC4,
CMPK2, CMTM3, CMTM4, CMTM7, CMTM8, CMTR1, CMTR2, CNBD2, CNBP, CNEP1R1, CNGA1, CNGA4, CNIH1, CNIH2, CNMD, CNN2, CNN3, CNNM2, CNNM3, CNNM4, CNOT10, CNOT12, CNOT6, CNOT6L, CNOT7,
CNOT8, CNOT9, CNP, CNPPD1, CNST, CNTD1, CNTRL, CNTROB, COA3, COA6, COA6-AS1, COA8, COASY, COBLL1, COCH, COG1, COG2, COG3, COG5, COG8, COIL, COL18A1-AS2, COL19A1, COL2A1, COL4A4,
COL6A4P1, COL9A2, COL9A3, COLCA1, COMMD1, COMMD10, COMMD2, COMMD3, COMMD3-BMI1, COMMD5, COMMD6, COMMD7, COMT, COMTD1, COP1, COPG2, COPRS, COPS5, COPS6, COPS7B, COPS8, COPS8-DT, COPS9, COQ10A, COQ10B,
COQ5, COQ6, COQ7, COQ7-DT, COQ8A, COQ8B, COQ9, CORO1A, CORO1B, CORO1C, CORO2A, CORO2B, CORO6, CORO7, COSMOC, COTL1, COX10, COX10-DT, COX15, COX17, COX18, COX19, COX20, COX4I1, COX5A,
COXFA4, COXFA4L3, CPAMD8, CPAP, CPB2-AS1, CPD, CPE, CPEB2, CPEB2-DT, CPEB3, CPEB4, CPED1, CPLANE1, CPLX2, CPNE1, CPNE2, CPNE5, CPNE7, CPPED1, CPQ, CPSF1, CPSF3, CPSF4, CPSF6, CPSF7,
CPT2, CPTP, CRACR2A, CRACR2B, CRAT, CRBN, CRCP, CREB1, CREB3, CREB3L2, CREBBP, CREBL2, CREBRF, CREBZF, CREG2, CRELD1, CRELD2, CREM, CRHR1, CRIM1, CRIM1-DT, CRIP1, CRISPLD2, CRK, CRKL,
CRLF1, CRLF3, CRLS1, CRNKL1, CROCCP2, CROCCP3, CRPPA, CRPPA-AS1, CRTAP, CRTC2, CRTC3, CRY2, CRYBG1, CRYBG2, CRYBG3, CRYL1, CRYM, CRYZL1, CRYZL2P, CRYZL2P-SEC16B, CS, CSAD, CSE1L, CSE1L-DT, CSF1,
CSGALNACT2, CSGALNACT2-DT, CSKMT, CSNK1A1, CSNK1D, CSNK1E, CSNK1G2, CSNK2A1, CSNK2A2, CSPP1, CSRNP1, CSRNP2, CSRP1, CSRP1-AS1, CSRP2, CST3, CSTB, CT62, CT66, CT75, CTBP1-DT, CTBS, CTCFL, CTDNEP1, CTDP1,
CTDP1-DT, CTDSP1, CTDSP2, CTHRC1, CTNNA1, CTNNA1-AS1, CTNNAL1, CTNNB1, CTNNBIP1, CTNNBL1, CTNS, CTPS1, CTR9, CTSA, CTSB, CTSD, CTSF, CTSH, CTSL, CTSV, CTSZ, CTTN, CTU2, CTXN1, CUEDC1,
CUL1, CUL2, CUL4A, CUL5, CUL7, CUL9, CUTC, CUX1, CXADR, CXCL11, CXCL12, CXCL16, CXorf58, CXXC5, CXXC5-AS1, CYB561, CYB561A3, CYB561D1, CYB561D2, CYB5D2, CYBA, CYBC1, CYC1, CYCS, CYFIP1,
CYP11A1, CYP1A1, CYP1B1, CYP20A1, CYP24A1, CYP26A1, CYP27A1, CYP2E1, CYP2R1, CYP2U1, CYP39A1, CYP4V2, CYP51A1, CYP51A1-AS1, CYREN, CYRIB, CYSTM1, CYTH1, CYTH2, CYTH3, CZIB, CZIB-DT, D2HGDH, DAB1, DAB2IP,
DACT3, DACT3-AS1, DAGLA, DAGLB, DALRD3, DANCR, DAP3, DAPK1, DAPK2, DAPK3, DARS1-AS1, DAZAP1, DBF4, DBF4B, DBIL5P, DBN1, DBNDD1, DBNDD2, DBNL, DBP, DBR1, DCAF1, DCAF11, DCAF12, DCAF15,
DCAF17, DCAF4, DCAF5, DCAF6, DCAF8, DCAKD, DCBLD1, DCBLD2, DCDC2, DCHS2, DCK, DCLRE1A, DCLRE1B, DCLRE1C, DCP1A, DCPH1, DCTN1, DCTN5, DCUN1D1, DCUN1D2, DCUN1D3, DCUN1D4, DCXR, DCXR-DT, DDAH1,
DDAH2, DDB1, DDHD1, DDHD1-DT, DDHD2, DDI2, DDIT4, DDN-AS1, DDX1, DDX17, DDX19A, DDX19A-DT, DDX19B, DDX31, DDX3X, DDX41, DDX42, DDX46, DDX49, DDX50, DDX51, DDX54, DDX55, DDX59, DDX6,
DEAF1, DECR2, DEDD, DEDD2, DEF8, DEGS2, DEK, DELE1, DENND10, DENND1A, DENND1B, DENND2B, DENND3, DENND3-AS1, DENND4A, DENND4B, DENND4C, DENND5A, DENND5B, DENND5B-AS1, DENND6A, DENND6A-DT, DENND6B, DENR, DEPDC1,
DEPDC1B, DEPDC4, DEPDC5, DEPDC7, DERA, DERL2, DERL3, DESI2, DEXI, DFFA, DFFB, DGAT1, DGAT2, DGAT2-DT, DGCR2, DGCR6L, DGCR8, DGKA, DGKE, DGKH, DGKQ, DGKZ, DGLUCY, DGUOK, DHCR24,
DHCR7, DHCR7-DT, DHDDS, DHFR, DHODH, DHPS, DHRS1, DHRS11, DHRS12, DHRS13, DHRS2, DHRS3, DHRS4, DHRS4-AS1, DHRS4L1, DHRS4L2, DHRS7, DHTKD1, DHX15, DHX16, DHX29, DHX30, DHX32, DHX33, DHX34,
DHX35, DHX37, DHX8, DHX9, DIABLO, DIAPH1, DICER1, DICER1-AS1, DIDO1, DIMT1, DIP2A, DIP2B, DIPK1A, DIRC3, DIS3L, DIS3L-AS1, DIS3L2, DISC1, DIXDC1, DKC1, DKFZP434A062, DLC1, DLD, DLEU2, DLG1,
DLG1-AS1, DLG4, DLGAP4, DLGAP4-AS1, DLK1, DLL1, DLST, DLX1, DLX2-DT, DLX4, DMAC2L, DMAP1, DMGDH, DMTF1, DMTF1-AS1, DMWD, DMXL1, DMXL2, DNAAF1, DNAAF19, DNAAF3, DNAAF5, DNAAF8, DNAAF9, DNAH10,
DNAH11, DNAH14, DNAH7, DNAI1, DNAI4, DNAJA1, DNAJA2, DNAJA2-DT, DNAJA3, DNAJB1, DNAJB11, DNAJB12, DNAJB14, DNAJB2, DNAJB4, DNAJC1, DNAJC10, DNAJC11, DNAJC14, DNAJC17, DNAJC21, DNAJC25, DNAJC25-GNG10, DNAJC27, DNAJC27-AS1,
DNAJC3-DT, DNAJC5, DNAJC6, DNAJC7, DNAJC9-AS1, DNAL1, DNER, DNLZ, DNM1, DNM1L, DNM2, DNMBP, DNMT1, DNMT3A, DNMT3B, DNPEP, DNPEP-AS1, DNPH1, DNTTIP1, DOCK11, DOCK4, DOCK5, DOCK7, DOCK7-DT, DOCK8,
DOHH, DOK1, DOK4, DOLK, DONSON, DOT1L, DPCD, DPF1, DPF2, DPF3, DPH1, DPH5, DPH5-DT, DPH6, DPH6-DT, DPH7, DPM2, DPP3, DPP4, DPP7, DPP8, DPP9, DPY19L1, DPY19L2P3, DPY19L3,
DPY19L3-DT, DPY19L4, DPYSL2, DPYSL3, DPYSL4, DRAM1, DRAM2, DRAP1, DRC10, DRC3, DRC4, DRC5, DRC8, DRC9, DRG1, DRG2, DSC3, DSCC1, DSG2, DSP-AS1, DST, DSTN, DSTYK, DTD1, DTD2,
DTNA, DTNB, DTNBP1, DTWD1, DTWD2, DTX3L, DTX4, DTYMK, DUS1L, DUS2, DUS4L, DUSP1, DUSP10, DUSP12, DUSP15, DUSP18, DUSP22, DUSP23, DUSP28, DUSP3, DUSP4, DUSP5, DUSP6, DUSP9, DUT,
DUT-AS1, DVL1, DVL2, DXO, DYM, DYNC1I1, DYNC1LI2, DYNC1LI2-DT, DYNC2I2, DYNLL1, DYNLL2-DT, DYNLRB2, DYNLT1, DYNLT2, DYNLT2B, DYRK1A, DYRK2, DYRK3, DYRK3-AS1, E2F1, E2F3, E2F4, E2F7, E2F8, E4F1,
EAF2, EARS2, EBF4, EBPL, ECD, ECE1, ECE2, ECHDC2, ECI1, ECI2, ECI2-DT, ECPAS, ECSIT, EDA, EDARADD, EDC4, EDEM1, EDF1, EDRF1, EDRF1-DT, EEA1, EED, EEF1A1, EEF1A1P23, EEF1A2,
EEF1AKMT1, EEF1AKMT2, EEF1D, EEF2, EEF2K, EEFSEC, EEIG1, EEIG2, EEPD1, EFCAB12, EFCAB13, EFCAB14, EFEMP2, EFHB, EFHC1, EFHD1, EFHD2, EFL1, EFNA1, EFNA3, EFNB2, EFTUD2, EGFL7, EGLN3, EGR1
